Organism: Homo sapiens
Source: miEAA, miRPathDB WikiPathways mature

microRNAs (10):
hsa-miR-22-3p, hsa-miR-140-5p, hsa-let-7b-3p, hsa-miR-98-3p, hsa-let-7f-1-3p, hsa-miR-488-3p, hsa-let-7a-3p, hsa-miR-675-5p, hsa-miR-381-3p, hsa-let-7f-2-3p

microRNA set: Ethanol effects on histone modifications
